Relations of Homo sapiens GNPAT in MSigDB transcription factor motif sets, through Pathway Commons

GNPAT has its expression controlled by FOXA1.